Transcription factor: ZNF213 (zinc finger protein 213)
Species: Homo sapiens
Database: ChEA3 tissue library, skin
Content: genes co-expressed with the factor in samples of this tissue

Co-expressed genes (300):
TRAPPC1, HAGH, RTL8A, TBC1D17, RABEP2, FBXL15, LAMTOR1, TMEM256-PLSCR3, EIF1, YIF1A, RPLP1, OTUB1, PPDPF, CCDC124, MVB12A, RNASEK, NICN1, HSF1, GPR137, PRICKLE3, AKT1S1, PLCD3, FAAP20, ABCB8, GPR108,
MRPL2, AK1, MRPL34, REX1BD, RPS16, DPM2, BANF1, ZPLD1, G6PC3, BAX, WBP2, MLF2, RP1-292B18.1, TIMM50, RPL21P120, C11orf68, SCAMP4, SHKBP1, DYNLRB1, EPN1, ZFPL1, TOR4A, TRPM4, GNG5, EIF4BP9,
MRPL38, ZFPM1, TAX1BP3, CIAO3, SLC9A1, COASY, SLC10A3, POLR2E, ZBTB45, MAP3K10, ARAF, CIZ1, CRTC2, CYCSP35, PPP1R11, DDA1, NABP2, ENTREP3, RP11-334E6.2, MLST8, RHBDD2, MRPL4, RPL28, PEX14, SLC25A6,
HDDC3, RANGRF, TMEM256, SCAMP3, MZT2A, CTAGE7P, GET3, PRDX5, AC073055.2, CAMTA2, CTD-2369P2.10, SNAPC2, HNRNPA1P40, PROSER3, NDUFAF3, TJAP1, AC027612.6, TECR, RNF167, ERI3, OR8B5P, SHARPIN, SORBS3, BAD, CISD3,
MDH2, NTMT1, AUP1, ATF6B, BACC1, VPS28, FAM174C, ZNF296, PMPCA, FGF18, RAB11B, NKIRAS2, KRTCAP2, NDUFB10, METTL26, MAP2K2, CASP6, SPNS1, PEX16, NDUFS8, SF3B5, CAPNS1, FAM178B, GNB2, TCEA2,
APEX2, PRR13, ERAL1, RPP21, HIGD2A, MRPS12, ZNF524, WDR83OS, ZDHHC12, RAD23A, ATP6V0D1, BUD31, NDUFA8, WIZ, NDUFA7, CCDC38, ZNRD2, LAMTOR2, GSK3A, TXN2, OVCA2, MCRS1, CLPP, TMED9, EXD3,
MIF4GD, COA6, ZP3, TMEM8B, ELOF1, SLC2A4RG, C19orf47, WASH3P, SLC38A7, COPZ1, PIDD1, SF3B4, ZNF491, ATF5, MANBAL, TMEM222, TADA3, UBXN1, PMM1, ARHGDIA, ATP6V1F, AC018755.16, GSTT1, AIPL1, AP2S1,
GET4, RP11-651P23.4, TBC1D13, TIMM17B, CTDNEP1, METTL25B, CARD19, JOSD2, IRF3, RAB1B, CDC42EP1, PLP2, SIRT7, PORCN, NPRL3, MYPOP, TMEM258, RRAS, CIAO2B, RP11-763B22.3, ATP6V0C, CSNK1D, ATP5F1D, CC2D1A, ATP5MC2,
URM1, AC004057.1, NSFL1C, GPX1, CHCHD10, TOX4, FXYD5, MYOG, AC138517.6, ADM2, MT-CO2, RP11-43P5.1, NOB1, NDUFS6, NAA60, FLYWCH1, RP1-283E3.4, NUDT22, MYADML, PNKD, RBCK1, OCEL1, AGTRAP, PSMC5, APBA3,
RPP25L, TTC38, ELP5, ARRDC1, SCAND1, FOXP4, PSENEN, CTSLP2, BET1L, ACD, ZNF777, POLD2, RHOG, MTG2, SPRYD3, ETHE1, VAMP2, CCNO, NSMF, SERINC2, RFNG, CHST5, PHLDA3, MTX1, SLC67A1,
RIPOR1, HOXC10, ABHD4, TMUB2, SPHK2, CDK5, TAF6, PAM16, LSM10, ADRM1, GTPBP6, YDJC, PIK3R2, ZER1, SLC35A4, PRR14, MED25, SP2, COPE, RELA, GPX4, BCDIN3D, CNKSR1, NINJ1, ZNF865,
METTL27, HM13, PTPN23, POLR2G, KXD1, PRAF2, DDIT3, MRPL12, STX5, PCIF1, MRPL55, TBC1D25, MPV17L2, EIF6, RGS11, ECI1, SLC25A39, ZC3H3, PSKH1, RP11-680E19.1, BLVRB, G6PD, NAXE, SHMT2, KCTD13
